CAMKV (CaM kinase like vesicle associated)
Homo sapiens, KEA3, PhosphoNetworks.rawKSI library

Content: substrates found on protein microarrays (PhosphoNetworks)

Substrates (71):
CD99L2, MYF6, ZYX, ERCC6L, POP7, TRIM24, PLCD4, HSFX1, ZHX1, ANKS1A, PRKAR1A, ACTL6B, MAGEB6, EXOSC7, HLCS, SUFU, TAGLN2, SRSF4, PAGE4, POU6F1, CHGB, RAP1A, NUP133, PHAX, ZMYM3,
ACAP2, SAFB2, CRIP2, NOC2L, FXN, KHDRBS2, MTA1, TOE1, CBX1, BMX, ZCCHC8, SSX9P, ATF6, PPIE, PSMA8, DAXX, TCEAL6, ASAP3, PPP1R13L, RUFY3, ZNF223, CRK, EIF4ENIF1, RPS6KA2, LIG1,
CNOT6, DGCR8, SFMBT1, AGFG2, GLYR1, STK16, TBC1D10B, NEUROD1, ABI2, CSRP3, TFAM, SP100, MYRF, GPBP1L1, BFAR, EIF4B, LAS1L, POLR3D, RNF213, RBM17, TSC22D4
